Set: sphingomyelin
Species: Homo sapiens
Database: Harmonizome dataset GeneRIF Biological Term Annotations
Set type: biological term
Association: gene-biological term associations from literature-supported statements describing functions of genes
Measurement: association by literature curation

Genes (30):
- ABCG1 (ATP binding cassette subfamily G member 1)
- ANXA6 (annexin A6)
- APOA1 (apolipoprotein A1)
- APOB (apolipoprotein B)
- APOD (apolipoprotein D)
- CDC42 (cell division cycle 42)
- CERT1 (ceramide transporter 1)
- CFTR (CF transmembrane conductance regulator)
- CSNK1G2 (casein kinase 1 gamma 2)
- CXCL12 (C-X-C motif chemokine ligand 12)
- CXCR4 (C-X-C motif chemokine receptor 4)
- FA2H (fatty acid 2-hydroxylase)
- FCGR2A (Fc gamma receptor IIa)
- GBF1 (golgi brefeldin A resistant guanine nucleotide exchange factor 1)
- HTR7 (5-hydroxytryptamine receptor 7)
- IGF1 (insulin like growth factor 1)
- NFKB1 (nuclear factor kappa B subunit 1)
- PITPNB (phosphatidylinositol transfer protein beta)
- SGMS1 (sphingomyelin synthase 1)
- SGMS2 (sphingomyelin synthase 2)
- SLC27A1 (solute carrier family 27 member 1)
- SMPD1 (sphingomyelin phosphodiesterase 1)
- SMPD3 (sphingomyelin phosphodiesterase 3)
- SMPDL3A (sphingomyelin phosphodiesterase acid like 3A)
- SNCA (synuclein alpha)
- TNFSF10 (TNF superfamily member 10)
- TRB (T cell receptor beta locus)
- UGCG (UDP-glucose ceramide glucosyltransferase)
- VAPA (VAMP associated protein A)
- VAPB (VAMP associated protein B and C)
